# Misalignment of teeth

Organism: Homo sapiens
Source: DisGeNET, all sources
Class: Finding

Score 0.1 to 0.3 (22):
BPTF, FBN1, FGFR2, FLNA, LBR, PSMD12, PTH1R, SIM1, MAP3K7, TCF4, XRCC4, USP9X, NAA10, ZEB2, RAB3GAP1, SMCHD1, RAB3GAP2, ACTL6B, BCOR, ANKH, ADAMTS10, LAS1L

UMLS: C1852504
